# POLR3G

Organism: Homo sapiens
Source: miEAA, NPInter mature

microRNAs (46):
- hsa-miR-106a-3p
- hsa-miR-106b-3p
- hsa-miR-1297
- hsa-miR-1305
- hsa-miR-146a-3p
- hsa-miR-154-3p
- hsa-miR-17-3p
- hsa-miR-199a-3p
- hsa-miR-199b-3p
- hsa-miR-20a-3p
- hsa-miR-20b-3p
- hsa-miR-26a-2-3p
- hsa-miR-26b-3p
- hsa-miR-302a-3p
- hsa-miR-302b-3p
- hsa-miR-302c-3p
- hsa-miR-302d-3p
- hsa-miR-302e
- hsa-miR-3129-5p
- hsa-miR-3163
- hsa-miR-329-3p
- hsa-miR-362-3p
- hsa-miR-372-3p
- hsa-miR-373-3p
- hsa-miR-374a-3p
- hsa-miR-376a-3p
- hsa-miR-376b-3p
- hsa-miR-377-3p
- hsa-miR-4282
- hsa-miR-4465
- hsa-miR-494-3p
- hsa-miR-498-5p
- hsa-miR-519d-3p
- hsa-miR-520a-3p
- hsa-miR-520b-3p
- hsa-miR-520c-3p
- hsa-miR-520d-3p
- hsa-miR-520e-3p
- hsa-miR-526b-3p
- hsa-miR-548m
- hsa-miR-551b-3p
- hsa-miR-586
- hsa-miR-603
- hsa-miR-627-5p
- hsa-miR-93-3p
- hsa-miR-944
